Organism: Mus musculus
Source: Rat Genome Database disease ontology annotations
Evidence codes: IAGP association of genotype and phenotype; IDA direct assay; IEP expression pattern; IGI genetic interaction; IMP mutant phenotype; ISO sequence orthology

Genes annotated directly (149):
- Fkbp1a (FK506 binding protein 1a): ISO PMID:17877381
- Gtpbp3 (GTP binding protein 3): ISO from ClinVar PMID:25741868
- Parp1 (poly (ADP-ribose) polymerase family, member 1): ISO from CTD PMID:17640816
- Sncg (synuclein, gamma): IMP PMID:15147505
- 1600014C10Rik (RIKEN cDNA 1600014C10 gene): ISO from ClinVar PMID:25741868
- Slc6a3 (solute carrier family 6 (neurotransmitter transporter, dopamine), member 3): ISO PMID:15680936
- Aqp4 (aquaporin 4): severity, IMP PMID:21255222
- Manf (mesencephalic astrocyte-derived neurotrophic factor): ISO PMID:19641128
- Csf1r (colony stimulating factor 1 receptor): ISO from ClinVar PMID:22197934
- Asah1 (N-acylsphingosine amidohydrolase 1): ISO from ClinVar PMID:25741868
- Naa15 (N(alpha)-acetyltransferase 15, NatA auxiliary subunit): ISO from ClinVar PMID:25741868
- mt-Tv (tRNA valine, mitochondrial): ISO from ClinVar PMID:25741868
- Esr1 (estrogen receptor 1 (alpha)): ISO PMID:21420980
- Grid2 (glutamate receptor, ionotropic, delta 2): ISO from ClinVar PMID:25741868
- Rela (Rela proto-oncogene, NFKB subunit): ISO PMID:18534259
- Ranbp2 (RAN binding protein 2): severity, IMP PMID:22821000
- Mmp3 (matrix metallopeptidase 3): treatment, ISO PMID:22498097
- Ntrk2 (neurotrophic tyrosine kinase, receptor, type 2): treatment, ISO PMID:27019033
- Cx3cl1 (C-X3-C motif chemokine ligand 1): ISO PMID:19368990
- Ucn (urocortin): ISO PMID:21362449
- Prl (prolactin): ISO from CTD PMID:240179
- Tfam (transcription factor A, mitochondrial): IEP PMID:22040668
- Arsa (arylsulfatase A): ISO from ClinVar PMID:11777924
- Polg (polymerase (DNA directed), gamma): ISO from CTD PMID:17923349
- Pink1 (PTEN induced putative kinase 1): ISO from CTD PMID:11254447; ISO from ClinVar PMID:24033266; ISO PMID:24969022
- Npc1 (NPC intracellular cholesterol transporter 1): ISO from ClinVar PMID:25741868
- Grm8 (glutamate receptor, metabotropic 8): ISO PMID:22546615
- Abcc9 (ATP-binding cassette, sub-family C member 9): ISO PMID:15857625
- Lrrk2 (leucine-rich repeat kinase 2): ISO from ClinVar PMID:15541309; ISO PMID:20729864; ISO from CTD PMID:23046578
- Rgs9 (regulator of G-protein signaling 9): IMP PMID:18160641; ISO PMID:20561938 | treatment, ISO PMID:21963945
- Ddc (dopa decarboxylase): ISO from CTD PMID:16269145
- Pdyn (prodynorphin): ISO from CTD PMID:9930741 | disease progression, ISO PMID:26113400
- Rtn4ip1 (reticulon 4 interacting protein 1): ISO from ClinVar PMID:28492532
- Ngfr (nerve growth factor receptor (TNFR superfamily, member 16)): treatment, ISO PMID:20581854
- Csf2 (colony stimulating factor 2 (granulocyte-macrophage)): ISO PMID:21291297
- Gnal (guanine nucleotide binding protein, alpha stimulating, olfactory type): IEP PMID:22539851
- Wac (WW domain containing adaptor with coiled-coil): ISO from ClinVar PMID:25741868
- Slc6a4 (solute carrier family 6 (neurotransmitter transporter, serotonin), member 4): ISO PMID:20447560
- Bdnf (brain derived neurotrophic factor): treatment, ISO PMID:16018990
- Chrnb2 (cholinergic receptor nicotinic beta 2 subunit): ISO from ClinVar PMID:26467025
- En2 (engrailed 2): IGI PMID:17015829
- Drd2 (dopamine receptor D2): ISO from CTD PMID:12476322; ISO PMID:22126770
- Hotair (HOX transcript antisense RNA (non-protein coding)): ISO from CTD PMID:32968928
- Atp1a3 (ATPase, Na+/K+ transporting, alpha 3 polypeptide): ISO from CTD PMID:15260953
- Prkcd (protein kinase C, delta): ISO from CTD PMID:15681813
- Comt (catechol-O-methyltransferase): ISO PMID:15698633
- Pah (phenylalanine hydroxylase): ISO from ClinVar PMID:10479481
- Tnfrsf13b (tumor necrosis factor receptor superfamily, member 13b): ISO from ClinVar PMID:17697196
- Tgm6 (transglutaminase 6): ISO from ClinVar PMID:22162184
- Atp13a2 (ATPase type 13A2): ISO from CTD PMID:23046578
- Synj1 (synaptojanin 1): ISO from ClinVar PMID:23804563
- Ndufs3 (NADH:ubiquinone oxidoreductase core subunit S3): ISO PMID:20403401
- Gdnf (glial cell line derived neurotrophic factor): ISO from CTD PMID:12213621; ISO PMID:21865882; ISO PMID:22186119 | treatment, ISO PMID:16018990; ISO PMID:21147986; ISO PMID:27286696; 1 more
- Vip (vasoactive intestinal polypeptide): ISO PMID:15808913
- Ptrhd1 (peptidyl-tRNA hydrolase domain containing 1): ISO from ClinVar PMID:27134041
- mt-Co1 (cytochrome c oxidase I, mitochondrial): ISO PMID:17148469
- Nr4a2 (nuclear receptor subfamily 4, group A, member 2): treatment, ISO PMID:31408200
- Tlk2 (tousled-like kinase 2 (Arabidopsis)): ISO from ClinVar PMID:28492532
- Vhl (von Hippel-Lindau tumor suppressor): ISO PMID:20302395
- Nos1 (nitric oxide synthase 1, neuronal): ISO PMID:23967645
- Mapt (microtubule-associated protein tau): ISO from ClinVar; ISO from CTD PMID:10802785 | treatment, ISO PMID:27228974
- Vps35 (VPS35 retromer complex component): ISO from ClinVar PMID:21763482
- Tyrobp (TYRO protein tyrosine kinase binding protein): ISO from ClinVar PMID:17576681
- Snca (synuclein, alpha): IEP PMID:15499605; IMP PMID:15147505; ISO from ClinVar; 1 more
- Slc18a2 (solute carrier family 18 (vesicular monoamine), member 2): ISO from CTD PMID:16269145
- Shh (sonic hedgehog signaling molecule): treatment, ISO PMID:25030123
- Slc17a8 (solute carrier family 17 (sodium-dependent inorganic phosphate cotransporter), member 8): ISO PMID:17435391
- Rlim (ring finger protein, LIM domain interacting): ISO from ClinVar PMID:25741868
- Ntrk1 (neurotrophic tyrosine kinase, receptor, type 1): treatment, ISO PMID:20581854
- Ccl4 (C-C motif chemokine ligand 4): IEP PMID:17258864
- Tardbp (TAR DNA binding protein): ISO from ClinVar PMID:18309045
- Ret (ret proto-oncogene): ISO PMID:12210101
- Cnr1 (cannabinoid receptor 1): ISO PMID:19414037
- Med13 (mediator complex subunit 13): ISO from ClinVar PMID:25741868
- Nus1 (NUS1 dehydrodolichyl diphosphate synthase subunit): ISO from ClinVar PMID:25741868
- Tmc1 (transmembrane channel-like gene family 1): ISO from ClinVar PMID:24033266
- Th (tyrosine hydroxylase): ISO from CTD PMID:11246459; ISO PMID:20561938 | susceptibility, ISO PMID:7814018 | treatment, ISO PMID:23831692
- Kcna2 (potassium voltage-gated channel, shaker-related subfamily, member 2): ISO from ClinVar PMID:28492532
- Mmp9 (matrix metallopeptidase 9): treatment, IEP PMID:15075439
- Gsk3a (glycogen synthase kinase 3 alpha): ISO PMID:18805403
- Drd3 (dopamine receptor D3): ISO PMID:12535962
- Bad (BCL2-associated agonist of cell death): ISO PMID:23251488
- Cx3cr1 (C-X3-C motif chemokine receptor 1): ISO PMID:19368990
- Gba1 (glucosylceramidase beta 1): ISO from ClinVar PMID:10079102; ISO from CTD PMID:25881142 | severity, ISO PMID:20838799
- Park7 (Parkinson disease (autosomal recessive, early onset) 7): ISO PMID:22710069; ISO from CTD PMID:23046578; ISO PMID:24969022 | treatment, ISO PMID:16860563; ISO PMID:18373560; ISO PMID:22041943
- Abat (4-aminobutyrate aminotransferase): treatment, ISO PMID:22634324
- Fgf2 (fibroblast growth factor 2): treatment, ISO PMID:27228974
- Htra2 (HtrA serine peptidase 2): ISO from CTD PMID:26558463
- Eno2 (enolase 2, gamma neuronal): ISO PMID:17532790
- Nfkb2 (nuclear factor of kappa light polypeptide gene enhancer in B cells 2, p49/p100): ISO PMID:18534259
- Ngf (nerve growth factor): ISO from CTD PMID:19694610 | treatment, ISO PMID:20581854
- Bsn (bassoon): ISO from ClinVar PMID:25741868
- Adcyap1 (adenylate cyclase activating polypeptide 1): ISO PMID:16888218
- Lrsam1 (leucine rich repeat and sterile alpha motif containing 1): ISO from ClinVar PMID:25741868
- Pnoc (prepronociceptin): ISO from CTD PMID:26687234
- Gsr (glutathione reductase): ISO from CTD PMID:22721943 | treatment, ISO PMID:20951685
- Plxna1 (plexin A1): ISO from ClinVar PMID:25741868
- Kcnj11 (potassium inwardly rectifying channel, subfamily J, member 11): ISO PMID:15857625
- Ppargc1a (peroxisome proliferative activated receptor, gamma, coactivator 1 alpha): IDA PMID:22040668; IEP PMID:21376232; IMP PMID:22246294
- Cyp1a1 (cytochrome P450, family 1, subfamily a, polypeptide 1): IEP PMID:18374908
- Casp9 (caspase 9): treatment, ISO PMID:26612350
- Scn4a (sodium channel, voltage-gated, type IV, alpha): ISO from ClinVar PMID:1310898
- Ptgs2 (prostaglandin-endoperoxide synthase 2): IEP PMID:15306248; IMP PMID:21376018; ISO PMID:16781689
- Etfdh (electron transferring flavoprotein, dehydrogenase): ISO from ClinVar PMID:16510302
- Stk4 (serine/threonine kinase 4): ISO from ClinVar PMID:22174160
- Casp3 (caspase 3): treatment, IEP PMID:28338241; ISO PMID:27016191; ISO PMID:28881616
- Pla2g6 (phospholipase A2, group VI): ISO from ClinVar PMID:18414213
- Pdgfrb (platelet derived growth factor receptor, beta polypeptide): ISO from ClinVar PMID:25741868
- Pde1b (phosphodiesterase 1B, Ca2+-calmodulin dependent): ISO PMID:15305867
- Ang (angiogenin, ribonuclease, RNase A family, 5): IEP PMID:21091473
- Gfra2 (glial cell line derived neurotrophic factor family receptor alpha 2): ISO PMID:12210101
- Dctn1 (dynactin 1): ISO from CTD PMID:19136952; ISO from ClinVar PMID:25741868
- Gfra1 (glial cell line derived neurotrophic factor family receptor alpha 1): ISO PMID:12210101; ISO PMID:21865882
- Hspa1a (heat shock protein family A (Hsp70) member 1A): ISO PMID:15585408
- Tnfrsf1b (tumor necrosis factor receptor superfamily, member 1b): treatment, ISO PMID:21831964
- Vps13a (vacuolar protein sorting 13A): ISO from ClinVar PMID:25741868
- Slc6a1 (solute carrier family 6 (neurotransmitter transporter, GABA), member 1): ISO from ClinVar PMID:22495306
- Lyn (Lyn proto-oncogene, Src family tyrosine kinase): ISO PMID:16529858
- Atm (ataxia telangiectasia mutated): ISO from ClinVar PMID:23807571
- Apaf1 (apoptotic peptidase activating factor 1): treatment, IMP PMID:11535810
- Mettl3 (methyltransferase 3, N6-adenosine-methyltransferase complex catalytic subunit): IAGP from MouseDO
- Tuba4a (tubulin, alpha 4A): ISO from ClinVar PMID:25741868
- Gapdh (glyceraldehyde-3-phosphate dehydrogenase): ISO from CTD PMID:29886133
- Spg11 (SPG11, spatacsin vesicle trafficking associated): ISO from ClinVar PMID:25741868
- Cp (ceruloplasmin): ISO from ClinVar PMID:16629161
- Vdac1 (voltage-dependent anion channel 1): ISO PMID:24825319
- Becn1 (beclin 1, autophagy related): IMP PMID:19864570 | treatment, ISO PMID:25424835
- Aldh1a1 (aldehyde dehydrogenase family 1, subfamily A1): ISO from CTD PMID:25045800
- Abcc8 (ATP-binding cassette, sub-family C member 8): ISO PMID:15857625
- Tnf (tumor necrosis factor): treatment, IDA PMID:21831964; IEP PMID:28338241
- Mtor (mechanistic target of rapamycin kinase): treatment, IMP PMID:20089925
- Kcnj8 (potassium inwardly-rectifying channel, subfamily J, member 8): ISO PMID:15857625
- Hmox1 (heme oxygenase 1): treatment, ISO PMID:24169105
- Prkra (protein kinase, interferon inducible double stranded RNA dependent activator): ISO from CTD PMID:18243799
- Taldo1 (transaldolase 1): ISO from ClinVar PMID:25741868
- Egfr (epidermal growth factor receptor): ISO PMID:15857400
- Mapk8 (mitogen-activated protein kinase 8): treatment, ISO PMID:20581854
- Ireb2 (iron responsive element binding protein 2): treatment, ISO PMID:29595455
- Hspa9 (heat shock protein family A (Hsp70) member 9): ISO PMID:21542017
- Il1b (interleukin 1 beta): ISO PMID:17520785
- Rgs4 (regulator of G-protein signaling 4): treatment, IMP PMID:25844489
- Gja1 (gap junction protein, alpha 1): treatment, ISO PMID:23783886
- Prkn (parkin RBR E3 ubiquitin protein ligase): ISO from CTD PMID:10072423; ISO from ClinVar PMID:10072423
- En1 (engrailed 1): IGI PMID:17015829
- Slc30a10 (solute carrier family 30, member 10): ISO from CTD PMID:26220508
- Src (src proto-oncogene, non-receptor tyrosine kinase): ISO PMID:16529858
- Gch1 (GTP cyclohydrolase 1): treatment, ISO PMID:12451130; ISO PMID:15684695; ISO PMID:16708545; 2 more
- Slc11a2 (solute carrier family 11 (proton-coupled divalent metal ion transporters), member 2): IMP PMID:19011085; ISO PMID:19011085; ISO PMID:20125122
- Aldh1a2 (aldehyde dehydrogenase family 1, subfamily A2): ISO from CTD PMID:25045800

Genes annotated directly: ISO from ClinVar (7):
- Fbxl4 (F-box and leucine-rich repeat protein 4)
- Ash1l (ASH1 like histone lysine methyltransferase)
- Hnrnpu (heterogeneous nuclear ribonucleoprotein U)
- mt-Nd4 (NADH dehydrogenase 4, mitochondrial)
- Grn (granulin)
- Tcf4 (transcription factor 4)
- Afg3l2 (AFG3-like AAA ATPase 2)

Further genes annotated to more specific terms (236):
Gsta4, Ptpa, Grk5, Eif2ak2, Ppp2ca, Rgs2, Adh7, Hsf1, Tbp, Pcna, Rpl14, A2m, Vdr, Anxa5, Hcn3, Fbp1, Mir132, Chrnb3, Adcy5, Nanog, Lpcat1, Grm5, Ccn2, Mir301, Ccr1,
Gsk3b, Vwa8, Col19a1, Tnr, Fcer2a, Abl1, Dbn1, Igf2, Mta1, Afdn, Htr1a, Cyp2d22, Ndufb8, Map3k5, Hnmt, Ins2, Hspa8, Drd5, Mapk3, Il6, Arpc3, mt-Nd3, Hbb-bh1, Bst1, Ddr2,
Gsto2, Podxl, Apoa1, H2-Ea, Fbxo7, Penk, Hfe, Sncb, Cox10, Gigyf2, Cnr2, Dnajc13, mt-Nd2, Cripto, Pitx3, Dnajc6, Mir29b-1, Fasl, Chchd2l2, Dlg1, Slc38a2, Drd1, Nectin2, Htt, Nox1,
L1cam, mt-Tt, Ncapg2, Septin14, B2m, Abcb1a, Insr, Gfap, Draxin, Dnajb6, Kcnn2, Dlg4, Gak, Erbb2, Pon1, Chrna4, Neat1, Ndufv2, Sdha, Nefl, Mir19b-1, Mtrr, Srrm2, Aif1, Ptn,
Fas, Esr2, mt-Tp, Gsto1, Atg7, Cacna1g, Bag5, Mag, Sncaip, Kcnj4, Tnk2, Septin4, Dbh, Cntnap2, Ace, Mapk1, Crh, Atp6ap2, Cck, Twnk, Gatad2b, Atxn3, Nos2, mt-Tk, Uqcrc1,
mt-Nd5, Nr4a1, Grk3, Hmgcr, Maob, Map2, Sod2, Dnm1l, Ogg1, Akt1, Ager, Slc39a14, Tmem230, Eif4g1, Gstm1, Bche, Atxn2, Axin2, Minar2, Crp, Fgb, Il17a, Gjb3, Trpm2, Aqp9,
mt-Nd1, Defa31, Optn, Adh1, Mir21a, Gstp1, Phactr2, Hgf, Grk6, Rps8, Gstt1, Grk2, Apoe, Vps13c, Hbb-b1, Nqo1, Rab39b, Chrna7, Slc9a6, Ndufa13, Cast, Gdf5, Ephx1, Cyp2e1, Mir181c,
Elk1, Rpl6, Rrn3, Mir106a, Mir34c, Tcl1b1, Gjc2, Maoa, Ndufs4, Ddit4, Gopc, Spr, Wars2, Sod1, Hspd1, Ache, S100b, Rpl23a, Fmc1, Mir210, Egf, Tuba8, Edn1, Psap, Rab32,
Mir34b, Gamt, Nqo2, Uchl1, Epo, Mir22, Nedd8, Klk6, Notch3, Aldh2, Lep, Fez1, Ptgis, mt-Nd6, H2-Eb1, mt-Atp6, Nat2, Igf1r, Mir1a-2, Gpr37, Adarb2, Ppp1r9b, Hspa4, Mtfp1, Tcn2,
Vcp, Serpinf1, Mthfr, Igf2r, Mir155, Ntsr1, Ndufs1, Creb1, Gata1, Agtr1a, Trpm7

Disease: Parkinsonism
A movement disorder that is characterized by disturbances of balance, gait and posture.
Identifier: DOID:0080855
Synonyms: autosomal dominant juvenile Parkinson disease; autosomal dominant juvenile parkinsonism; Autosomal Recessive Juvenile Parkinson Disease; Autosomal Recesssive Juvenile Parkinsonism; Chromosome 6 Linked Autosomal Recessive Parkinsonism; EPDF
Parent terms: is a movement disease; is a basal ganglia disease
Child terms with annotated genes: Perry syndrome (2); X-linked female-restricted neurodegenerative disorder with Parkinsonism and cognitive impairment (1); vascular Parkinsonism (6); X-linked parkinsonism-spasticity syndrome (1); Lewy body dementia (39); secondary Parkinson disease (18); Parkinson's disease (276); PARKINSONISM WITH POLYNEUROPATHY (1)
